Phenotype: UV induced mitotic germ cell arrest defective
Species: Caenorhabditis elegans
Database: WormBase phenotype annotations
Description: Animals do not arrest mitotic germ cell division, as control animals, when treated with UV radiation.
Identifier: WBPhenotype:0001755
Parent terms: is a cell UV response variant

Genes whose perturbation gives this phenotype (9):
- atl-1 (Serine/threonine-protein kinase ATR;non-specific serine/threonine protein kinase): (allele) WBPaper00029176
- atm-1 (Serine/threonine-protein kinase ATM): (allele) WBPaper00029176
- cep-1 (Transcription factor cep-1): (allele) WBPaper00029176
- chk-2 (Serine/threonine-protein kinase chk-2): (allele) WBPaper00029176
- clk-2 (Telomere length regulation protein clk-2): (allele) WBPaper00029176
- hus-1 (Checkpoint protein): (allele) WBPaper00029176
- mks-6 (C2 domain-containing protein): (allele) WBPaper00029176
- phg-1 (Growth arrest-specific protein 1 homolog): (RNAi) WBPaper00028948
- xpa-1 (XPA C-terminal domain-containing protein): (allele) WBPaper00029176
